PARP9 (Homo sapiens): relations recorded in curated interaction databases

PARP9 interacts with ATG16L1 (BioGRID) [PMID 37689310]; CGAS (BioGRID) [PMID 30471916]; CLUH (BioGRID) [PMID 33961781]; CUL3 (BioGRID) [PMID 35563538]; DTX3L (IntAct/BioGRID) [PMID 12670957, 24886089, 26479788, 28514442, 28525742, 32937373 and 3 more]; ESR2 (BioGRID) [PMID 29509190]; H2BC11 (BioGRID) [PMID 26479788]; H2BC21 (BioGRID) [PMID 28525742]; HNF4A (BIND) [PMID 14988562]; HSPA8 (BioGRID) [PMID 32687490]; IFNGR1 (BioGRID) [PMID 23487038]; JAK1 (BioGRID) [PMID 23487038]; JAK2 (BioGRID) [PMID 23487038]; NAA25 (BioGRID) [PMID 22939629]; PARP1 (BioGRID) [PMID 23230272, 24886089]; PARP14 (BioGRID) [PMID 24886089]; RBM43 (BioGRID) [PMID 33961781]; RNF166 (BioGRID) [PMID 33961781]; RPA1 (BioGRID) [PMID 24332808]; RPA2 (BioGRID) [PMID 24332808]; RPA3 (BioGRID) [PMID 24332808]; SORT1 (IntAct/BioGRID) [PMID 26496610]; STAT1 (BioGRID) [PMID 23487038, 26479788]; STAT2 (BioGRID) [PMID 23487038]; TRAF3 (IntAct) [PMID 34591642].
PARP9 interacts with TRIM67 (BioGRID) [PMID 36215168].
PARP9 is in a complex with DTX3L (CORUM) [PMID 26479788]; STAT1 (CORUM) [PMID 26479788].